# mRNA_ZFX_17448993

Organism: Homo sapiens
Source: Harmonizome dataset ESCAPE Omics Signatures of Genes and Proteins for Stem Cells
Set type: PubMedID
Association: gene-PubMedID associations by PubMedID of publication reporting gene signature
Measurement: association by data aggregation

Positive association (71):
MCC, KDELR1, TBX3, CD164L2, TET2, RAB26, PARD3B, CES5A, SYT16, NUP210, OLFML1, FGF4, SALL1, BNIPL, MYO1F, PYCARD, UBTFL1, LEAP2, SLC6A13, MVB12B, SCARA5, UBASH3A, GALNT3, MTMR7, SRGN,
SEMA3F, PTCH1, ACER3, TRH, TBX19, BLTP1, UQCC1, MAP1LC3B, EQTN, PLA2G2E, CEACAM1, ERCC8, CABCOCO1, USP36, FCHO1, ATP1B2, FGL1, CLCN2, SPZ1, SOAT2, NAT8B, OBSCN, AQR, CIBAR1, CLEC1A,
EBI3, ATP2A3, ZFX, IRX4, MTSS1, TRMT1L, NPHS1, BARHL2, GRIK5, KRTAP4-4, LEFTY2, SNED1, PAX1, SCAMP1, JAM2, THNSL2, FAM135A, CALCA, SPINK1, AASS, NR0B1

Negative association (160):
ACTA2, ACTC1, ADAMTS1, ADAMTS4, ADAMTS5, ADAMTS6, ADGRA2, AFP, ANG, ANKRD1, ANXA3, ANXA5, AP1S2, ATRNL1, BACH2, BAG2, BCL11A, BDH1, BGN, CAPN2, CAV2, CCDC80, CCN1, CCN4, CD109,
CDH10, CDH13, CH25H, CNN1, COL11A1, COL1A2, COL3A1, COL4A5, COL4A6, CP, CPEB2, CPNE2, CRYAB, CTNND2, CXCL1, CYP1B1, CYP2B6, DAB2, DIRAS1, DIXDC1, DNAJB4, DOCK4, EDIL3, EPHA7, ERRFI1,
ETS1, FAT4, FBN2, FOSL2, FOXD2, GAP43, GDNF, GPR146, GREB1, GRIN3A, GSN, HBG2, IER3, IFIT2, IGF1R, IGFBP4, IGFBP5, IKZF2, IL15RA, IL1R1, ITGA7, ITPKB, JAK2, LATS2, LGALS7,
LITAF, LOX, LRRK1, LRRN1, LTBP3, MAF, MAFF, MARCKS, MAST4, MEF2C, MLKL, MMD, MMP13, MMP3, MYH7, MYO1B, NBL1, NDRG4, NEXN, NNAT, NOG, NOX4, NPAS4, NR2F1, NRP1,
NTS, NUAK1, NUPR1, OTUD1, PALLD, PAPPA, PAPSS2, PARP3, PCDH18, PCDHB17P, PCDHB19P, PCSK5, PDZRN3, PHLDA1, PLA2G4A, PLAGL1, PLEK, PMP2, POU3F4, PRICKLE1, PRM3, PROCR, PTGS2, PTPRD, PTX3,
RASA3, RGS16, RHOB, RHOJ, RNASE4, RNF128, SASH1, SCN2A, SDCBP, SERPINE1, SFXN3, SH3BGRL, SLIT2, SNX7, SOCS5, SOX11, SPOUT1, SPRR3, SULT1D1P, SYPL2, TBC1D8B, TGFB1I1, TGFB2, TGFBI, THSD4,
TIMP3, TLL1, TMCC3, TPM2, TTC28, UBE2E2, VGLL3, VIT, XIST, ZHX3

Study: PMID:17448993
